Distal Convoluted Tubule Cell, kidney
Homo sapiens, Human Reference Atlas ASCT+B tables

Located in: Distal Convolution
Organ: kidney
References: PMID:31249312, PMCID:PMC6597610; https://doi.org/10.1038/s41467-019-10861-2; PMID:32358040; https://doi.org/10.1681/ASN.2020010071

Gene markers (6):
ATP1A1 SLC12A3 TRPM6 SALL3 CDH1 CALB1

Protein markers (3):
ATP1A1, SLC12A3, CDH1
